GO term: L-threonine 3-dehydrogenase activity
Species: Xenopus laevis
Database: Gene Ontology annotations
Description: Catalysis of the reaction: L-threonine + NAD+ = (2S)-2-amino-3-oxobutanoate + NADH + H+.
Identifier: GO:0008743
Parent terms: is a oxidoreductase activity, acting on the CH-OH group of donors, NAD or NADP as acceptor
Aspect: molecular function
Evidence codes: IEA electronic annotation

Genes annotated directly (2):
- tdh.L (L-threonine dehydrogenase L homeolog): enables, IEA
- tdh.S (L-threonine dehydrogenase S homeolog): enables, IEA
